Organism: Homo sapiens
Source: miEAA, miRPathDB GO Biological process mature

microRNAs (1):
- hsa-miR-34a-5p

microRNA set: negative regulation of glucose import
